Organism: Homo sapiens
Source: Harmonizome dataset GO Biological Process Annotations 2015
Set type: biological process

Genes (45):
- CDC23 (cell division cycle 23)
- CHMP7 (charged multivesicular body protein 7)
- PDCD6IP (programmed cell death 6 interacting protein)
- ZW10 (zw10 kinetochore protein)
- CHMP1B (charged multivesicular body protein 1B)
- VPS4A (vacuolar protein sorting 4 homolog A)
- CENPF (centromere protein F)
- KIF18A (kinesin family member 18A)
- CCNB1 (cyclin B1)
- DLGAP5 (DLG associated protein 5)
- RAB11A (RAB11A, member RAS oncogene family)
- BECN1 (beclin 1)
- SPICE1 (spindle and centriole associated protein 1)
- KIF2C (kinesin family member 2C)
- FMN2 (formin 2)
- GEM (GTP binding protein overexpressed in skeletal muscle)
- CHMP6 (charged multivesicular body protein 6)
- KATNB1 (katanin regulatory subunit B1)
- NDEL1 (nudE neurodevelopment protein 1 like 1)
- CHMP5 (charged multivesicular body protein 5)
- CENPE (centromere protein E)
- KIF22 (kinesin family member 22)
- MLH1 (mutL homolog 1)
- CEP55 (centrosomal protein 55)
- RRS1 (regulator of ribosome synthesis 1)
- NDE1 (nudE neurodevelopment protein 1)
- PINX1 (PIN2 (TERF1) interacting telomerase inhibitor 1)
- VPS4B (vacuolar protein sorting 4 homolog B)
- KIFC1 (kinesin family member C1)
- CDCA8 (cell division cycle associated 8)
- ACTR3 (actin related protein 3)
- CUL3 (cullin 3)
- CHMP4B (charged multivesicular body protein 4B)
- CHMP4A (charged multivesicular body protein 4A)
- CHMP1A (charged multivesicular body protein 1A)
- PSRC1 (proline and serine rich coiled-coil 1)
- KIF14 (kinesin family member 14)
- CDCA5 (cell division cycle associated 5)
- KASH5 (KASH domain containing 5)
- CHMP2A (charged multivesicular body protein 2A)
- SPDL1 (spindle apparatus coiled-coil protein 1)
- CHMP2B (charged multivesicular body protein 2B)
- ACTR2 (actin related protein 2)
- SEH1L (SEH1 like nucleoporin)
- CHMP4C (charged multivesicular body protein 4C)

Gene list: establishment of chromosome localization
The directed movement of a chromosome to a specific location. (Gene Ontology, GO_0051303)
Link: http://amigo.geneontology.org/amigo/term/GO:0051303
